RFX4 human tf ARCHS4 coexpression
Homo sapiens, Enrichr library ARCHS4 TFs Coexp

Set type: genes whose expression correlates most with the named gene across public RNA-seq samples
Resource: http://amp.pharm.mssm.edu/archs4

Genes (299):
AC004987.9, AC018892.9, ACSBG2, ACTG1P17, ACTL7A, ACTL7B, ADGRB3, ADGRV1, AKAP3, AKAP4, AKNAD1, ALMS1, ANKFN1, ANTXRL, AXDND1, BCHE, BOC, BOD1L2, BPIFA3, C10orf62, C16orf78, C16orf82, C1orf94, C21orf140, C2orf78,
C3orf22, C4orf51, CA14, CABS1, CABYR, CALR3, CAPZA3, CCDC116, CCDC136, CCDC187, CCDC188, CCDC54, CCDC63, CDH2, CDO1, CFAP144P1, CFAP99, CKB, CNN3, COX8C, CPAP, CRB1, CRISP2, CRISPLD1, CTA-246H3.8,
CTAGE1, CTD-2006C1.13, CTD-2008P7.6, CUBNP3, CYP11B1, DCDC2C, DGKA, DLL1, DNAJC4, DUSP21, EDNRB, EPHB1, FAAP20, FABP7, FAM181A, FAM186A, FAM187B, FAM209A, FAM209B, FAM90A1, FAM90A11, FAN1, FAT3, FBXO24, FBXO39,
FEZ1, FNDC8, FSCB, FZD3, GALNTL5, GARIN2, GARIN3, GARIN5B, GOLGA6A, GOLGA8G, GOLGA8UP, GPM6B, GPR18, GTF2H2, GTF2IP12, GTSF1L, H1-9P, HEY1, HMGB4, HSFY1, HSFY1P1, HSFY2, HSPA4L, ID4, ILDR2,
ISG20L2, ITGB8, JAM2, KCNA6, KCNK10, KIF2B, KLHDC8A, KRT16P2, LELP1, LIX1, LL0XNC01-16G2.1, LRRC37A11P, LRRC37A12P, LRRC37A17P, LRRC37A3, LRRC37A6P, LRRC37A9P, LRRC3B, LRRC49, LRRC74A, LRRN2, LYPD1, MAP2, MAPK10, MARCHF10,
MARCHF3, MARCKS, MEGF10, MEIOC, MIR9-1HG, MLF1, MROH2B, MS4A14, MTPAP, NCAN, NCKAP5, NEFHP1, NFIA, NLGN3, NOC2LP2, NPAS3, NPIPB4, NPIPB6, NPIPB7, NR2F1, NSUN4, NTN1, NTRK2, ODF1, OPN5,
OR11K1P, OR2H1, OR7E156P, OSBPL2, OTOG, OVOS2P, PAX3, PFN2, PGK2, PHF7, PHYHIPL, PLA2G2C, PMP2, PON2, POTED, POU3F2, PPP1R2C, PRM1, PRM2, PRM3, PRR30, PRSS37, PRSS58, PSG10P, PTCH1,
PTN, PTPRZ1, QKI, RAD21L1, RASGEF1A, RFPL3S, RFX3, RGMA, RGS22, RNASE11, RNASEH1P2, RND2, RNF133, RNF148, RNF151, RP1-97D16.1, RP11-12A20.6, RP11-1379J22.7, RP11-166B2.1, RP11-244K5.6, RP11-249L12.1, RP11-266L9.3, RP11-384K6.6, RP11-403F21.4, RP11-432M8.5,
RP11-457D20.2, RP11-474L23.3, RP11-526D8.7, RP11-527L4.9, RP11-632K20.6, RP11-726G1.1, RP11-727F15.14, RP11-798K23.3, RP11-823P9.3, RP11-98J23.1, RP13-254B10.1, RP5-860F19.8, RPS6P21, RSPH10B2, RTP5, SALL1, SALL3, SAMD15, SDK2, SEPTIN4, SLC1A3, SLC35F1, SLC35G6, SMCP, SNCAIP,
SOX2, SOX30, SOX9, SPACA4, SPANXN4, SPATA12, SPATA3, SPATA31A1, SPATA31A3, SPATA31A5, SPATA31A6, SPATA31C1, SPATA31C2, SPATA31D1, SPATA31D3, SPATA31D4, SPATA31D5P, SPATA31F1, SPATA31F2P, SPATA7, SPDYE9, SPEM1, SPEM2, SPON1, SPPL2C,
SRGAP3, SSMEM1, SSUH2, STOX2, STPG3, SYT11, SYT2, TAC4, TBATA, TBC1D26, TBC1D28, TBC1D29P, TBC1D3F, TBC1D3G, TCF12, TEX26, TEX38, TEX44, TEX55, TEX56P, TMCO2, TMEM31, TNP1, TNP2, TPD52L3,
TPPP2, TRIM36, TRIM42, TRMT5, TSPAN16, TSSK1B, TSSK2, TSSK6, TTLL6, TTLL8, TTYH1, TUBA1A, TXNDC2, U51561.1, UBE2U, UBQLN3, UBQLNL, UGT1A5, USP6, VANGL2, VWA3B, WSCD1, ZNF382, ZSCAN20
